Gene set: Fibroblast:Undefined
Species: Homo sapiens
Database: Enrichr library CellMarker Augmented 2021
Set type: marker genes of a cell type
Resource: http://biocc.hrbmu.edu.cn/CellMarker/

Genes (21):
IL1R1, CD34, MME, THY1, NECTIN1, LRP1, NGFR, PDGFRA, ADAM17, VIM, ITGAM, ENG, NT5E, CD19, PTPRC, ITGB1, C5AR2, CD81, PDGFRB, CD44, CD47
